Cryptosporidiosis
Homo sapiens, Harmonizome dataset DisGeNET Gene-Disease Associations

A coccidiosis that involves a parasitic protozoan infection of the intestine of humans and a wide range of animals caused by Cryptosporidium species, through contaminated water and food, The symptoms include watery diarrhea, dehydration, weight loss, abdominal pain, fever, nausea and vomiting. Cryptosporidium infections have also been found in other digestive tract organs, the lungs, and conjunctiva. Immunocompromised persons are at greater risk of developing the infection. (Human Disease Ontology, DOID_1733)

Link: https://www.disgenet.org/browser/0/1/0/C0010418
Set type: disease
Association: gene-disease associations curated from genetic association studies
Measurement: genetic association by data aggregation from genome-wide association and other genetic association studies

Genes (36):
- ABCB1 (ATP binding cassette subfamily B member 1)
- BDNF (brain derived neurotrophic factor)
- BRAP (BRCA1 associated protein)
- CCR5 (C-C motif chemokine receptor 5)
- CD7 (CD7 molecule)
- CDC42 (cell division cycle 42)
- CDK5R1 (cyclin dependent kinase 5 regulatory subunit 1)
- CEMP1 (cementum protein 1)
- CP20 (lymphocyte cytosol polypeptide, 20 kD)
- DKK1 (dickkopf Wnt signaling pathway inhibitor 1)
- HSPA4 (heat shock protein family A (Hsp70) member 4)
- ICAM1 (intercellular adhesion molecule 1)
- IFNG (interferon gamma)
- IL10 (interleukin 10)
- IL1A (interleukin 1 alpha)
- IL1B (interleukin 1 beta)
- IL4 (interleukin 4)
- IMPA1 (inositol monophosphatase 1)
- KARS1 (lysyl-tRNA synthetase 1)
- LAMP3 (lysosome associated membrane protein 3)
- LSAMP (limbic system associated membrane protein)
- MBL2 (mannose binding lectin 2)
- OXA1L (OXA1L mitochondrial inner membrane insertase)
- PDPN (podoplanin)
- PLB1 (phospholipase B1)
- PTGES3 (prostaglandin E synthase 3)
- RAC1 (Rac family small GTPase 1)
- RARG (retinoic acid receptor gamma)
- RRAS (RAS related)
- STK24 (serine/threonine kinase 24)
- TAC1 (tachykinin precursor 1)
- TMED10 (transmembrane p24 trafficking protein 10)
- TNF (tumor necrosis factor)
- TPT1 (tumor protein, translationally-controlled 1)
- UNG (uracil DNA glycosylase)
- VAV1 (vav guanine nucleotide exchange factor 1)
